Disease: autosomal dominant intellectual developmental disorder 21
Species: Mus musculus
Database: Alliance of Genome Resources disease annotations
Description: An autosomal dominant intellectual developmental disorder that has material basis in an autosomal dominant mutation of the CTCF gene on chromosome 16q22.1.
Identifier: DOID:0070051
Synonyms: autosomal dominant mental retardation 21; autosomal dominant non-syndromic intellectual disability 21; CTCF-RELATED CONDITION; CTCF-RELATED DISORDER; CTCF-RELATED NEURODEVELOPMENTAL DISORDER; INTELLECTUAL DISABILITY-FEEDING DIFFICULTIES-DEVELOPMENTAL DELAY-MICROCEPHALY SYNDROME
Parent terms: is a autosomal dominant intellectual developmental disorder
Evidence codes: IEA electronic annotation

Associated genes (2):
- Ctcf (CCCTC-binding factor): implicated via orthology, IEA based on CTCF (Dme), CTCF (Hsa)
- Ctcfl (CCCTC-binding factor like): implicated via orthology, IEA based on CTCF (Dme)
